Organism: Aspergillus nidulans FGSC A4
Source: Gene Ontology annotations
Aspect: biological process
Evidence codes: IBA biological aspect of ancestor; IEA electronic annotation

Genes annotated directly (3):
- ANIA_01260 (U4/U6-U5 snRNP complex subunit PRP31): involved in, IEA
- ANIA_00328 (GYF domain-containing protein): involved in, IBA
- ANIA_07447 (U4/U6-U5 snRNP complex subunit PRP6): involved in, IBA

GO term: spliceosomal tri-snRNP complex assembly
The formation of a tri-snRNP complex containing U4 and U6 (or U4atac and U6atac) snRNAs and U5 snRNAs and associated proteins. This includes reannealing of U4 and U6 (or U4atac and U6atac) snRNAs released from previous rounds of splicing to reform the U4/U6 snRNP (or U4atac/U6atac snRNP) as well as the subsequent association of the U5 snRNP with the U4/U6 snRNP (or U4atac/U6atac snRNP) to form a tri-snRNP that is ready to reassemble into another spliceosome complex.
Identifier: GO:0000244
Synonyms: assembly of spliceosomal tri-snRNP; spliceosomal tri-snRNP assembly
Parent terms: is a spliceosomal snRNP assembly
